# exudative vitreoretinopathy 1

Organism: Rattus norvegicus
Source: Alliance of Genome Resources disease annotations
Evidence codes: IEA electronic annotation

An exudative vitreoretinopathy that has material basis in heterozygous mutation in the FZD4 gene on chromosome 11q14.2.

Associated genes (1):
- Fzd4 (frizzled class receptor 4): implicated via orthology, IEA based on FZD4 (Hsa)

Identifier: DOID:0111412
Synonyms: Criswick-Schepens syndrome; EVR1; familial exudative vitreoretinopathy, autosomal dominant; FEVR, autosomal dominant; FZD4-RELATED DISORDERS
Parent terms: is a exudative vitreoretinopathy; is a autosomal dominant disease
